Organism: Homo sapiens
Source: Gene Ontology annotations
Aspect: biological process
Evidence codes: IEA electronic annotation; ISS sequence or structural similarity

Genes annotated directly (2):
- APPL2 (adaptor protein, phosphotyrosine interacting with PH domain and leucine zipper 2): involved in, ISS; IEA
- APPL1 (adaptor protein, phosphotyrosine interacting with PH domain and leucine zipper 1): involved in, ISS; IEA

GO term: positive regulation of macropinocytosis
Any process that activates or increases the frequency, rate or extent of macropinocytosis.
Identifier: GO:1905303
Synonyms: up regulation of macropinocytosis; up-regulation of macropinocytosis; upregulation of macropinocytosis
Parent terms: is a positive regulation of pinocytosis; is a regulation of macropinocytosis
Regulates: positively regulates macropinocytosis
